Organism: Mus musculus
Source: Alliance of Genome Resources disease annotations
Evidence codes: IEA electronic annotation

Associated genes (25):
- Smad7 (SMAD family member 7): implicated via orthology, IEA based on SMAD7 (Hsa)
- Map2k1 (mitogen-activated protein kinase kinase 1): marker via orthology, IEA based on MAP2K1 (Hsa) | implicated via orthology, IEA based on MAP2K1 (Hsa)
- Rac1 (Rac family small GTPase 1): implicated via orthology, IEA based on RAC1 (Hsa)
- Mapk8 (mitogen-activated protein kinase 8): marker via orthology, IEA based on MAPK8 (Hsa)
- Raf1 (Raf1 proto-oncogene, serine/threonine kinase): implicated via orthology, IEA based on RAF1 (Hsa)
- Akt3 (Akt serine/threonine kinase 3): marker via orthology, IEA based on AKT3 (Hsa)
- Hrg (histidine-rich glycoprotein): marker via orthology, IEA based on HRG (Hsa)
- Adgrb1 (adhesion G protein-coupled receptor B1): marker via orthology, IEA based on ADGRB1 (Hsa)
- Vegfc (vascular endothelial growth factor C): marker via orthology, IEA based on VEGFC (Hsa)
- Mapk9 (mitogen-activated protein kinase 9): implicated via orthology, IEA based on MAPK9 (Hsa)
- Cdkn2b (cyclin dependent kinase inhibitor 2B): implicated via orthology, IEA based on CDKN2A (Hsa)
- Nfkb1 (nuclear factor of kappa light polypeptide gene enhancer in B cells 1, p105): marker via orthology, IEA based on NFKB1 (Hsa)
- Gstt1 (glutathione S-transferase, theta 1): implicated via orthology, IEA based on GSTT1 (Hsa)
- Cdk6 (cyclin dependent kinase 6): implicated via orthology, IEA based on CDK6 (Hsa)
- Cdk4 (cyclin dependent kinase 4): implicated via orthology, IEA based on CDK4 (Hsa)
- Cdkn2a (cyclin dependent kinase inhibitor 2A): implicated via orthology, IEA based on CDKN2A (Hsa)
- Cxcr4 (C-X-C motif chemokine receptor 4): implicated via orthology, IEA based on CXCR4 (Hsa)
- Ralbp1 (ralA binding protein 1): implicated via orthology, IEA based on RALBP1 (Hsa)
- Jak1 (Janus kinase 1): implicated via orthology, IEA based on JAK1 (Hsa)
- Ralb (Ras like proto-oncogene B): implicated via orthology, IEA based on RALB (Hsa)
- Ccnd1 (cyclin D1): marker via orthology, IEA based on CCND1 (Hsa)
- E2f1 (E2F transcription factor 1): implicated via orthology, IEA based on E2F1 (Hsa)
- Mapk1 (mitogen-activated protein kinase 1): marker via orthology, IEA based on MAPK1 (Hsa)
- Mapk10 (mitogen-activated protein kinase 10): implicated via orthology, IEA based on MAPK10 (Hsa)
- Plat (plasminogen activator, tissue): marker via orthology, IEA based on PLAT (Hsa)

Further genes annotated to more specific terms (40):
- Cd59a (CD59a antigen)
- Vnn1 (vanin 1)
- Pik3r2 (phosphoinositide-3-kinase regulatory subunit 2)
- Smad4 (SMAD family member 4)
- Hras (Hras proto-oncogene, GTPase)
- Nras (Nras proto-oncogene, GTPase)
- Tgfb2 (transforming growth factor, beta 2)
- Smad2 (SMAD family member 2)
- Hspa8 (heat shock protein family A (Hsp70) member 8)
- Eif5a2 (eukaryotic translation initiation factor 5A2)
- Ptprb (protein tyrosine phosphatase receptor type B)
- Trp63 (transformation related protein 63)
- Kras (Kras proto-oncogene, GTPase)
- Tgfb1 (transforming growth factor, beta 1)
- Braf (B-Raf proto-oncogene, serine/threonine kinase)
- Rala (Ras like proto-oncogene A)
- Trp73 (transformation related protein 73)
- Cd59b (CD59b antigen)
- Src (src proto-oncogene, non-receptor tyrosine kinase)
- Tgfbr1 (transforming growth factor, beta receptor I)
- Ptprm (protein tyrosine phosphatase receptor type M)
- Got1 (glutamic-oxaloacetic transaminase 1, soluble)
- Glipr2 (GLI pathogenesis-related 2)
- Tgfb3 (transforming growth factor, beta 3)
- Eif5a (eukaryotic translation initiation factor 5A)
- Foxm1 (forkhead box M1)
- Fubp1 (far upstream element (FUSE) binding protein 1)
- Agr2 (anterior gradient 2)
- Ccne1 (cyclin E1)
- S100a8 (S100 calcium binding protein A8 (calgranulin A))
- Cfhr2 (complement factor H-related 2)
- Mir494 (microRNA 494)
- Mir155 (microRNA 155)
- Pik3cg (phosphatidylinositol-4,5-bisphosphate 3-kinase catalytic subunit gamma)
- Pld1 (phospholipase D1)
- Vegfd (vascular endothelial growth factor D)
- Ccne2 (cyclin E2)
- Trp53 (transformation related protein 53)
- Calr (calreticulin)
- Akr7a5 (aldo-keto reductase family 7, member A5)

Disease: pancreatic adenocarcinoma
A pancreatic carcinoma that derives from epithelial cells of glandular origin.
Identifier: DOID:4074
Synonyms: adenocarcinoma of the pancreas; pancreas adenocarcinoma
Parent terms: is a adenocarcinoma; is a pancreatic carcinoma
Child terms with annotated genes: pancreatic ductal adenocarcinoma (42); pancreatic acinar cell adenocarcinoma (2)
